Set: SAAL1
Species: Homo sapiens
Database: Harmonizome dataset Pathway Commons Protein-Protein Interactions
Description: serum amyloid A-like 1.  (NCBI Entrez Gene Database, 113174)
Link: http://www.ncbi.nlm.nih.gov/gene/113174
Set type: interacting protein
Association: protein-protein associations from low-throughput or high-throughput protein-protein interaction data
Measurement: association by data aggregation

Genes (65):
AAR2 ACADSB AQR ATAD1 CA9 CAMK2G CCDC12 CDC40 CDC5L CDK1 CRNKL1 CSE1L CWC15 DHX15 DMWD DOCK7 EFTUD2 EGFR FKBP8 GCN1 HERC2 HMOX2 HOMER1 HOMER3 ISY1
LRPPRC MARK3 NEDD4 NEURL4 NUP160 PARK7 PAXBP1 PDHA1 PHLDA3 PLRG1 PPIE PPIL1 PRPF19 PRPF8 PYGL RSRC1 SEC61A1 SEC61A2 SHROOM3 SLC1A5 SNRNP200 SNRNP40 SNRPD1 SNRPD2 SNRPD3
SNRPE SNW1 SPNS1 SRPRB SUCLG2 SYF2 SYNGAP1 TMEM33 TNPO3 TRIM21 UBC UNC45A USH1C USP19 XAB2
